ZNF528 (zinc finger protein 528)
Homo sapiens, DoRothEA, low-confidence levels D and E

Confidence scale: A (highest, curated) to E (lowest, predicted from motifs or co-expression)

Confidence E, positive mode of regulation (528):
FAM199X, PHC2, WBP1L, ZNF611, ZNF880, ZNF846, MAOB, CCNT2, ZKSCAN3, DEFB123, AURKA, CGB3, IL16, TIMMDC1, FMNL2, MNAT1, MLXIP, L3MBTL1, IRF5, TRIM46, ZNF493, NINL, NARS2, FN3K, TIGD7,
BTBD7, PSTPIP2, GARS1, PLEC, FHIP1B, ZNF677, KLHL3, CLPTM1, ZNF302, ZNF585A, LILRB2, KIAA1549L, ALOX5AP, CFAP61, SLC5A10, MYH14, TET3, NBPF11, ZNF662, SATB1, ZFP28, PABIR1, ARMC10, JMJD8, CABP4,
ATRNL1, MTA3, TMEM260, CDK11A, FABP6, NRBP2, NDUFB7, QTMAN, PSD3, GRIPAP1, MT1A, LACC1, ZNF793, ZNF665, ZBTB37, ABTB1, CACNA1H, RGS19, SLC35A2, TTC14, ZFP82, CNOT3, ADORA2A, CEACAM4, NTN4,
ELF4, ZNF75D, PCDHA7, YBX1, KREMEN1, RBM5, CABP5, IQCF2, ARIH1, HEXIM2, DEPP1, KIF6, CR1L, BTN3A1, CORO1A, NXN, SPOCD1, N4BP2L2, NHLRC3, KRTCAP2, LAMC3, HEATR6, RUBCNL, STYXL2, ITGA11,
RGMB, PRSS27, HBZ, KATNAL2, TACR2, NASP, ZNF638, MPPED2, APP, PRDX6, DDX11, IFNL4, TMPRSS15, CEP43, TUBE1, OGA, FEZ2, PELP1, CCDC14, MTERF4, EFHC1, ARHGEF26, HSD17B2, ZNF251, OR10J1,
DKK2, TSPAN12, PHKG2, ARAP1, ACSL5, EXOC7, NVL, CD7, TRIM52, ACSL1, SPMIP9, NTMT1, PTPN20, IL24, TTLL3, CDH8, ZNF345, CCNE2, NUDT17, STRA8, ZNF84, FBXL13, LENG1, GTF2F1, ADH5,
RABL2B, ZNF404, NDUFAF5, CSAD, PATE2, PLCL2, FIG4, ZNF606, MED17, CHAF1A, ZBTB38, SLC12A8, ADA2, BCL2L1, HOXB9, FSIP2, SNX9, SREBF1, TNFSF13, GLT1D1, ZFP90, PRSS16, ZNF780B, CEP131, ZNF610,
EPS8L3, ZMAT1, HCAR1, CARD10, OSBPL5, NR2F2, SEC11A, FHL1, AKAP1, SLC11A2, FLYWCH2, SMG6, SEMA6B, GNG13, TRPV4, BRD2, S100PBP, VCF1, CD46, ZKSCAN4, USP31, CFAP43, TBC1D2, C20orf204, CLP1,
SEMA6D, AQP9, CGB2, CLSTN1, ASH2L, ARHGEF2, PSD4, ALDH3A1, ATXN3, ZNF549, KCNG3, PLEKHG5, RABL2A, ZBTB18, RUFY2, ZBTB7B, ZNF83, IGF2, ETFRF1, SERP2, NFATC4, SLC5A12, PNMT, CTSB, CDK11B,
RPUSD3, RPL37, INTU, ZNF841, PIF1, MCTP2, CACNA2D3, UBE2E1, SLC45A3, ANO1, PLOD1, LOXHD1, SVEP1, LHX4, ZNF891, IDO1, QRFPR, ZNF135, MFF, MTNAP1, GLP2R, PPARGC1A, NUP58, MAGEC3, SYN3,
POGZ, RCHY1, DPP3, ZNF782, BCLAF3, TMSB15A, CAMKK1, ZNF546, CCDC141, ZNF226, MTMR11, SLC41A1, SLC41A3, ENAM, WAC, SLC2A9, BCAR1, USP40, MAP3K7, PDPR, NPLOC4, COL5A1, KNSTRN, DUT, ZNF667,
JMJD7-PLA2G4B, SEC22B, WDR11, ZNF471, TNK2, CDK15, CNRIP1, PPFIBP1, TCEANC, FAM228B, TOR2A, SPATA24, SKOR2, METTL25, PPFIA4, PRTN3, CNOT10, ATAD2B, P3H4, GFI1B, ZNF320, CDC34, BPIFB1, CDK6, SERPINA4,
MTHFSD, ZNF808, PRPF3, IL1RN, CCDC28B, FBLN2, PVALEF, YIPF2, EYA2, ANKAR, NOLC1, ITGA2B, OPRL1, ADAMTS10, LILRA6, RAPGEF2, KCNJ13, CMKLR1, PPWD1, CALHM3, TNFRSF13B, PCSK5, FETUB, CAPG, GABPB2,
UBN2, PIK3C2B, KRTAP10-10, PAN2, MUC20, PJVK, EPB41L1, CHAF1B, SPAG17, SPEF2, CAMTA1, PNPLA3, EGFLAM, GON4L, RC3H2, ZNF343, SARM1, SAMD7, VTCN1, ZCCHC7, SHKBP1, KCNK10, PABPC4, SYT6, MMP11,
RAPSN, PPIP5K2, NEURL3, TTF2, ADCYAP1, TIMM29, CCDC181, SLC12A6, SNHG28, MBD6, FAM153B, DIP2A, RNF213, CFAP44, ZNF875, USP2, ANKZF1, CAT, HEATR9, FAM106A, MLANA, CGB5, ZBTB49, KRTAP12-1, ACSF3,
ZNF605, SENP7, ZNF518A, RAVER2, UBXN6, ZNF621, ERI2, RNPC3, WIPF1, MPHOSPH8, TLE2, MT2A, PLSCR1, HNRNPF, LRR1, PLPPR4, INSIG2, S1PR3, PHKA2, MRPL50, ZNF573, SCNM1, NEDD4L, ACTN1, FAT1,
CGB1, ZNF75A, ARNT2, SDC4, PTPN7, ZNF337, CP, AIFM3, MAK, OPN1SW, CARF, S100A3, DST, ARHGAP15, PLEKHG4, MBNL1, CCL11, CRX, MISP3, STARD13, ZSCAN30, INSYN2A, ZSCAN4, CHPT1, CLEC3A,
CRIPTO, LAPTM4A, STH, POR, AMZ2, PTPRS, GSAP, CCDC191, F3, WIPI2, SCUBE3, PLA2G4E, SALL2, CD3G, KRT27, SULT4A1, GGCX, UTP14A, SMAP2, WDPCP, COLGALT1, ESF1, PDGFRB, ECE2, C1orf53,
SLC16A3, TLE5, FKBP10, CHRNB1, CFAP70, CNKSR2, SERPINB7, TMEM44, MMP17, FOXN1, CPNE2, GOLT1A, ZNF382, DDX17, MAU2, ZNF701, CUL4A, CCDC32, SELPLG, ZNF776, OPHN1, DKK4, EIF4E, RGL2, FAM111A,
ZNF211, DNAH12, GGT6, EXOSC9, CNTN2, GRAMD4, SHISAL2A, KLK10, ART3, JMJD7, DIAPH1, CEP44, MIF, GNAS, NCBP3, RBKS, TMCC1, CD1D, SEC14L6, ZNF789, FGF1, TNFRSF18, RPAP2, NUP210, PRNP,
TXNDC9, GCH1, ABCA12, OTOG, MASTL, ZNF577, ANK3, RNASE12, DMTF1, SERPINA2, GARIN1B, PIGT, LGALS8, SH3KBP1, TRIM66, SLC22A12, SH3BP2, TNIP1, ABHD15, CEP164, ZNF418, LRCH3, PLD1, TFEB, GNAL,
MGAT3, ZNF417, BMPR2
